Organism: Homo sapiens
Source: miRecords validated targets

Validated targets (5):
- RUNX1T1 (RUNX1 partner transcriptional co-repressor 1): PMID 18840437
- EZR (ezrin): PMID 18840437
- KRTAP3-2 (keratin associated protein 3-2): PMID 18840437
- FOXO1 (forkhead box O1): PMID 20028871
- BTRC (beta-transducin repeat containing E3 ubiquitin protein ligase): PMID 19647520

microRNA: hsa-miR-183
